Gene set: PMC6186085-12967 2018 1650 MOESM10 ESM.docx-0-TP53 Mut UT Patients TP53
Species: Homo sapiens
Database: Enrichr library Rummagene transcription factors
Study: PMC6186085
Set type: gene sets mined from supplementary tables of open-access papers
Resource: https://rummagene.com/

Genes (16):
- APAF1 (apoptotic peptidase activating factor 1)
- AURKA (aurora kinase A)
- BRCA1 (BRCA1 DNA repair associated)
- CDC20 (cell division cycle 20)
- E2F1 (E2F transcription factor 1)
- EZH2 (enhancer of zeste 2 polycomb repressive complex 2 subunit)
- GAPDH (glyceraldehyde-3-phosphate dehydrogenase)
- HIF1A (hypoxia inducible factor 1 subunit alpha)
- HSP90AB1 (heat shock protein 90 alpha family class B member 1)
- HSP90AB3P (heat shock protein 90 alpha family class B member 3, pseudogene)
- ID1 (inhibitor of DNA binding 1)
- MAPK14 (mitogen-activated protein kinase 14)
- NLRC4 (NLR family CARD domain containing 4)
- NUCLEOLIN (nucleolin multifunctional protein)
- PLAUR (plasminogen activator, urokinase receptor)
- SIAH1 (siah E3 ubiquitin protein ligase 1)
